# RNA Polymerase III Transcription Initiation From Type 2 Promoter

Organism: Homo sapiens
Source: Harmonizome dataset Reactome Pathways 2024
Set type: pathway
Association: protein-pathway associations from curated pathways
Measurement: association by literature curation

Genes (27):
BDP1, BRF1, CRCP, GTF3C1, GTF3C2, GTF3C3, GTF3C4, GTF3C5, GTF3C6, POLR1C, POLR1D, POLR2E, POLR2F, POLR2H, POLR2K, POLR2L, POLR3A, POLR3B, POLR3C, POLR3D, POLR3E, POLR3F, POLR3G, POLR3GL, POLR3H,
POLR3K, TBP

Link: https://reactome.org/PathwayBrowser/#/R-HSA-76066
